GNRH Signaling Impairment in Hypogonadotrophic Hypogonadism
Homo sapiens, Enrichr library Elsevier Pathway Collection

Set type: genes taking part in a curated pathway
Resource: http://www.transgene.ru/disease-pathways/

Genes (31):
CGA CREB1 EGR1 ELK1 ELK4 ESR1 FOS FSHB GNA11 GNAQ GNAS GNRH1 GNRH2 GNRHR ITPR1 JUN LHB MAP2K1 MAP2K2 MAP2K4 MAP2K7 MAP3K1 MAPK1 MAPK3 MAPK8
MAPK9 MAPKAPK2 RAF1 RASGRF1 RASGRP1 SRF
